# chromaffin granule membrane

Organism: Canis lupus familiaris
Source: Gene Ontology annotations
Aspect: cellular component
Evidence codes: IEA electronic annotation

The lipid bilayer surrounding a chromaffin granule, a specialized secretory vesicle found in the cells of adrenal glands and various other organs, which is concerned with the synthesis, storage, metabolism, and secretion of epinephrine and norepinephrine.

Genes annotated directly (1):
- SRI (sorcin): colocalizes with, IEA

Genes annotated directly: located in, IEA (13):
ANXA11, ANXA3, ANXA4, ANXA6, ANXA7, ANXA8L1, ATP8A1, CYB561, DBH, DNAJC5, SLC17A9, SYT1, SYT2

Identifier: GO:0042584
Parent terms: is a secretory granule membrane; part of chromaffin granule
